GO term: 2',3'-cyclic-nucleotide 2'-phosphodiesterase activity
Species: Arabidopsis thaliana
Database: Gene Ontology annotations
Description: Catalysis of the reaction: nucleoside 2',3'-cyclic phosphate + H2O = nucleoside 3'-phosphate.
Identifier: GO:0008663
Parent terms: is a cyclic-nucleotide phosphodiesterase activity
Aspect: molecular function
Evidence codes: IBA biological aspect of ancestor; IDA direct assay; IMP mutant phenotype

Genes annotated directly (2):
- AT4G24730 (manganese-dependent ADP-ribose/CDP-alcohol diphosphatase-like protein): enables, IBA
- NUDT7 (MutT/nudix family protein): enables, IDA PMID:35597242; IMP PMID:35597242
